Disease: combined oxidative phosphorylation deficiency 52
Species: Homo sapiens
Database: Alliance of Genome Resources disease annotations
Description: A combined oxidative phosphorylation deficiency characterized by infantile onset, lactic acidemia, hypotonia, respiratory chain complex II and III deficiency, and multisystem organ failure that has material basis in homozygous mutation in the NFS1 gene on chromosome 20q11.
Identifier: DOID:0070425
Synonyms: COXPD52; NFS1-RELATED CONDITION
Parent terms: is a autosomal recessive disease; is a combined oxidative phosphorylation deficiency
Evidence codes: IAGP association of genotype and phenotype

Associated genes (1):
- NFS1 (NFS1 cysteine desulfurase): implicated, IAGP
